UNC4976 (TFA)
Homo sapiens, Probes & Drugs

Targets (6):
- CBX2 (chromobox 2): biochemical pActivity 5.76
- CDYL2 (chromodomain Y like 2): biochemical pActivity 6.38
- CBX8 (chromobox 8): biochemical pActivity 6.34
- CBX7 (chromobox 7): biochemical pActivity 7.27
- CBX6 (chromobox 6): biochemical pActivity 6.26
- CBX4 (chromobox 4): biochemical pActivity 7.57
